Gene list: vagus nerve development
Species: Homo sapiens
Database: Harmonizome dataset GO Biological Process Annotations 2023
Description: The process whose specific outcome is the progression of the vagus nerve over time, from its formation to the mature structure. This nerve is primarily sensory but also has visceromotor components. It originates in the brain stem and controls many autonomic functions of the heart, lungs, stomach, pharynx, larynx, trachea, esophagus and other gastrointestinal tract components. It controls some motor functions such as speech. The sensory branches mediate sensation from the pharynx, larynx, thorax and abdomen; it also innervates taste buds in the epiglottis. (Gene Ontology, GO_0021564)
Link: http://amigo.geneontology.org/amigo/term/GO_0021564
Set type: biological process
Association: gene-biological process associations from curated gene annotations
Measurement: association by literature curation

Genes (1):
- TBX1 (T-box transcription factor 1)
